# utilization of nitrogen source: decreased rate (arginine)

Organism: Saccharomyces cerevisiae S288C
Source: Saccharomyces Genome Database phenotype annotations

Genes whose perturbation gives this phenotype (343):
- ABP140: null, systematic mutation set PMID:24721214
- ACS1: null, systematic mutation set PMID:24721214
- AIF1: null, systematic mutation set PMID:24721214
- AIM22: null, systematic mutation set PMID:24721214
- AIM26: null, systematic mutation set PMID:24721214
- AIP5: null, systematic mutation set PMID:24721214
- ALD3: null, systematic mutation set PMID:24721214
- ARF2: null, systematic mutation set PMID:24721214
- ARK1: null, systematic mutation set PMID:24721214
- ARO2: null, systematic mutation set PMID:24721214
- ART5: null, systematic mutation set PMID:24721214
- ASC1: null, systematic mutation set PMID:24721214
- ATG16: null, systematic mutation set PMID:24721214
- ATG2: null, systematic mutation set PMID:24721214
- ATG21 (Atg21p): null, systematic mutation set PMID:24721214
- ATG8: null, systematic mutation set PMID:24721214
- ATG9: null, systematic mutation set PMID:24721214
- ATS1: null, systematic mutation set PMID:24721214
- AUS1: null, systematic mutation set PMID:24721214
- BCK1: null, systematic mutation set PMID:24721214
- BCL1: null, systematic mutation set PMID:24721214
- BCS1: null, systematic mutation set PMID:24721214
- BEM1: null, systematic mutation set PMID:24721214
- BMH1: null, systematic mutation set PMID:24721214
- BNI1: null, systematic mutation set PMID:24721214
- BOR1: null, systematic mutation set PMID:24721214
- BUD32: null, systematic mutation set PMID:24721214
- CAR1: null, systematic mutation set PMID:24721214
- CBP2: null, systematic mutation set PMID:24721214
- CBT1: null, systematic mutation set PMID:24721214
- CCC1: null, systematic mutation set PMID:24721214
- CDC73: null, systematic mutation set PMID:24721214
- CGI121: null, systematic mutation set PMID:24721214
- CHS6: null, systematic mutation set PMID:24721214
- CHS7 (Chs7p): null, systematic mutation set PMID:24721214
- CLA4: null, systematic mutation set PMID:24721214
- CLB3: null, systematic mutation set PMID:24721214
- CLG1 (Clg1p): null, systematic mutation set PMID:24721214
- CLN2: null, systematic mutation set PMID:24721214
- CLU1: null, systematic mutation set PMID:24721214
- COA4: null, systematic mutation set PMID:24721214
- COQ21: null, systematic mutation set PMID:24721214
- COQ3: null, systematic mutation set PMID:24721214
- COR1: null, systematic mutation set PMID:24721214
- COX11 (Cox11p): null, systematic mutation set PMID:24721214
- COX15: null, systematic mutation set PMID:24721214
- COX19: null, systematic mutation set PMID:24721214
- COX9: null, systematic mutation set PMID:24721214
- CPR6: null, systematic mutation set PMID:24721214
- CSG2: null, systematic mutation set PMID:24721214
- CSM2: null, systematic mutation set PMID:24721214
- CSR2: null, systematic mutation set PMID:24721214
- CSS3: null, systematic mutation set PMID:24721214
- CTF19: null, systematic mutation set PMID:24721214
- CTL1: null, systematic mutation set PMID:24721214
- DAK1: null, systematic mutation set PMID:24721214
- DEP1: null, systematic mutation set PMID:24721214
- DFG5: null, systematic mutation set PMID:24721214
- DLD1: null, systematic mutation set PMID:24721214
- DON1 (Don1p): null, systematic mutation set PMID:24721214
- DOT5: null, systematic mutation set PMID:24721214
- DPP1: null, systematic mutation set PMID:24721214
- DSS4: null, systematic mutation set PMID:24721214
- EAF1: null, systematic mutation set PMID:24721214
- EBS1: null, systematic mutation set PMID:24721214
- ECM23: null, systematic mutation set PMID:24721214
- ECM3: null, systematic mutation set PMID:24721214
- EDC3: null, systematic mutation set PMID:24721214
- EHD3: null, systematic mutation set PMID:24721214
- ELP4: null, systematic mutation set PMID:24721214
- EMC2: null, systematic mutation set PMID:24721214
- EMC4: null, systematic mutation set PMID:24721214
- ERC1: null, systematic mutation set PMID:24721214
- ERG3 (C-5 sterol desaturase): null, systematic mutation set PMID:24721214
- ERG6: null, systematic mutation set PMID:24721214
- FAR1: null, systematic mutation set PMID:24721214
- FAT1: null, systematic mutation set PMID:24721214
- FIG1: null, systematic mutation set PMID:24721214
- FMP32 (Fmp32p): null, systematic mutation set PMID:24721214
- FMP42: null, systematic mutation set PMID:24721214
- FPR2: null, systematic mutation set PMID:24721214
- FRK1: null, systematic mutation set PMID:24721214
- FUN19 (Fun19p): null, systematic mutation set PMID:24721214
- FYV1: null, systematic mutation set PMID:24721214
- FYV5: null, systematic mutation set PMID:24721214
- GCN1 (Gcn1p): null, systematic mutation set PMID:24721214
- GDT1: null, systematic mutation set PMID:24721214
- GEA2: null, systematic mutation set PMID:24721214
- GEF1: null, systematic mutation set PMID:24721214
- GET2: null, systematic mutation set PMID:24721214
- GGA2: null, systematic mutation set PMID:24721214
- GIC2 (Gic2p): null, systematic mutation set PMID:24721214
- GIM5: null, systematic mutation set PMID:24721214
- GNP1: null, systematic mutation set PMID:24721214
- GOT1: null, systematic mutation set PMID:24721214
- GPX1: null, systematic mutation set PMID:24721214
- GRX2: null, systematic mutation set PMID:24721214
- GSR1: null, systematic mutation set PMID:24721214
- GUP1: null, systematic mutation set PMID:24721214
- GYP1: null, systematic mutation set PMID:24721214
- HHF1: null, systematic mutation set PMID:24721214
- HOC1: null, systematic mutation set PMID:24721214
- HOL1: null, systematic mutation set PMID:24721214
- HPC2: null, systematic mutation set PMID:24721214
- HRD3: null, systematic mutation set PMID:24721214
- HXT4: null, systematic mutation set PMID:24721214
- HXT8: null, systematic mutation set PMID:24721214
- IFA38: null, systematic mutation set PMID:24721214
- IGO2: null, systematic mutation set PMID:24721214
- IMG1: null, systematic mutation set PMID:24721214
- IMG2: null, systematic mutation set PMID:24721214
- INO2: null, systematic mutation set PMID:24721214
- IRC10: null, systematic mutation set PMID:24721214
- IRC15: null, systematic mutation set PMID:24721214
- ITR1: null, systematic mutation set PMID:24721214
- IVY1: null, systematic mutation set PMID:24721214
- IWR1: null, systematic mutation set PMID:24721214
- LDO45: null, systematic mutation set PMID:24721214
- LEO1: null, systematic mutation set PMID:24721214
- LGE1: null, systematic mutation set PMID:24721214
- LIF1 (Lif1p): null, systematic mutation set PMID:24721214
- LSM7: null, systematic mutation set PMID:24721214
- LTP1: null, systematic mutation set PMID:24721214
- LUG1: null, systematic mutation set PMID:24721214
- MAC1: null, systematic mutation set PMID:24721214
- MAK3: null, systematic mutation set PMID:24721214
- MAL31: null, systematic mutation set PMID:24721214
- MAL33: null, systematic mutation set PMID:24721214
- MDH3: null, systematic mutation set PMID:24721214
- MDL1: null, systematic mutation set PMID:24721214
- MDM31: null, systematic mutation set PMID:24721214
- MDM35: null, systematic mutation set PMID:24721214
- MDS3: null, systematic mutation set PMID:24721214
- MEF1 (Mef1p): null, systematic mutation set PMID:24721214
- MFB1: null, systematic mutation set PMID:24721214
- MFT1: null, systematic mutation set PMID:24721214
- MGM1: null, systematic mutation set PMID:24721214
- MIN4: null, systematic mutation set PMID:24721214
- MIP1 (DNA-directed DNA polymerase gamma MIP1): null, systematic mutation set PMID:24721214
- MIT1 (Mit1p): null, systematic mutation set PMID:24721214
- MIX23: null, systematic mutation set PMID:24721214
- MPD1: null, systematic mutation set PMID:24721214
- MPM1: null, systematic mutation set PMID:24721214
- MRPL15: null, systematic mutation set PMID:24721214
- MRPL27: null, systematic mutation set PMID:24721214
- MRPL35: null, systematic mutation set PMID:24721214
- MRPL39: null, systematic mutation set PMID:24721214
- MRPS35: null, systematic mutation set PMID:24721214
- MSA1: null, systematic mutation set PMID:24721214
- MSB1: null, systematic mutation set PMID:24721214
- MSH2: null, systematic mutation set PMID:24721214
- MSH6 (mismatch repair ATPase MSH6): null, systematic mutation set PMID:24721214
- MTE1: null, systematic mutation set PMID:24721214
- NAM7: null, systematic mutation set PMID:24721214
- NEM1: null, systematic mutation set PMID:24721214
- NPR1: null, systematic mutation set PMID:24721214
- NSG1: null, systematic mutation set PMID:24721214
- NTA1: null, systematic mutation set PMID:24721214
- NTE1: null, systematic mutation set PMID:24721214
- NUP84: null, systematic mutation set PMID:24721214
- NYV1 (Nyv1p): null, systematic mutation set PMID:24721214
- OPI1: null, systematic mutation set PMID:24721214
- OPI3: null, systematic mutation set PMID:24721214
- OSH2: null, systematic mutation set PMID:24721214
- PAR32: null, systematic mutation set PMID:24721214
- PAT1: null, systematic mutation set PMID:24721214
- PDR3: null, systematic mutation set PMID:24721214
- PDR5: null, systematic mutation set PMID:24721214
- PER1: null, systematic mutation set PMID:24721214
- PET111: null, systematic mutation set PMID:24721214
- PET122: null, systematic mutation set PMID:24721214
- PET130: null, systematic mutation set PMID:24721214
- PET54: null, systematic mutation set PMID:24721214
- PEX32: null, systematic mutation set PMID:24721214
- PEX9: null, systematic mutation set PMID:24721214
- PFA4: null, systematic mutation set PMID:24721214
- PHB1: null, systematic mutation set PMID:24721214
- PHD1: null, systematic mutation set PMID:24721214
- PHO2 (Pho2p): null, systematic mutation set PMID:24721214
- PHO4: null, systematic mutation set PMID:24721214
- PHO81: null, systematic mutation set PMID:24721214
- PHO84: null, systematic mutation set PMID:24721214
- PHO86 (Pho86p): null, systematic mutation set PMID:24721214
- PHO89: null, systematic mutation set PMID:24721214
- PKP1: null, systematic mutation set PMID:24721214
- PMP2: null, systematic mutation set PMID:24721214
- PMT6: null, systematic mutation set PMID:24721214
- POF1: null, systematic mutation set PMID:24721214
- PPT1 (protein serine/threonine phosphatase): null, systematic mutation set PMID:24721214
- PRC1: null, systematic mutation set PMID:24721214
- PRM3: null, systematic mutation set PMID:24721214
- PSP2 (Psp2p): null, systematic mutation set PMID:24721214
- PSY4 (Psy4p): null, systematic mutation set PMID:24721214
- PTH4: null, systematic mutation set PMID:24721214
- PUF2: null, systematic mutation set PMID:24721214
- QCR2: null, systematic mutation set PMID:24721214
- QRI5: null, systematic mutation set PMID:24721214
- RAD14: null, systematic mutation set PMID:24721214
- RAD51: null, systematic mutation set PMID:24721214
- RAD54: null, systematic mutation set PMID:24721214
- RDI1: null, systematic mutation set PMID:24721214
- REG1: null, systematic mutation set PMID:24721214
- RGP1: null, systematic mutation set PMID:24721214
- RIM101: null, systematic mutation set PMID:24721214
- RIT1 (tRNA A64-2'-O-ribosylphosphate transferase): null, systematic mutation set PMID:24721214
- RKR1: null, systematic mutation set PMID:24721214
- RML2: null, systematic mutation set PMID:24721214
- RNH203: null, systematic mutation set PMID:24721214
- ROY1: null, systematic mutation set PMID:24721214
- RPL35A: null, systematic mutation set PMID:24721214
- RPL40A: null, systematic mutation set PMID:24721214
- RPN10: null, systematic mutation set PMID:24721214
- RQC2: null, systematic mutation set PMID:24721214
- RRD2: null, systematic mutation set PMID:24721214
- RRG1: null, systematic mutation set PMID:24721214
- RSF2: null, systematic mutation set PMID:24721214
- RSM23: null, systematic mutation set PMID:24721214
- RSM27: null, systematic mutation set PMID:24721214
- RSM7: null, systematic mutation set PMID:24721214
- RSR1 (Ras family GTPase RSR1): null, systematic mutation set PMID:24721214
- RTG2: null, systematic mutation set PMID:24721214
- RTT101: null, systematic mutation set PMID:24721214
- SAC1 (phosphatidylinositol-3-phosphatase SAC1): null, systematic mutation set PMID:24721214
- SAC6: null, systematic mutation set PMID:24721214
- SAP185: null, systematic mutation set PMID:24721214
- SCD6: null, systematic mutation set PMID:24721214
- SDC1: null, systematic mutation set PMID:24721214
- SDS23: null, systematic mutation set PMID:24721214
- SEC22: null, systematic mutation set PMID:24721214
- SET4: null, systematic mutation set PMID:24721214
- SET6: null, systematic mutation set PMID:24721214
- SFC1: null, systematic mutation set PMID:24721214
- SGA1: null, systematic mutation set PMID:24721214
- SGS1 (ATP-dependent DNA helicase SGS1): null, systematic mutation set PMID:24721214
- SGT2: null, systematic mutation set PMID:24721214
- SIF2: null, systematic mutation set PMID:24721214
- SIP18: null, systematic mutation set PMID:24721214
- SKG3: null, systematic mutation set PMID:24721214
- SLG1: null, systematic mutation set PMID:24721214
- SLS1: null, systematic mutation set PMID:24721214
- SLY41: null, systematic mutation set PMID:24721214
- SMF1 (divalent metal ion transporter SMF1): null, systematic mutation set PMID:24721214
- SNG1 (Sng1p): null, systematic mutation set PMID:24721214
- SNO4: null, systematic mutation set PMID:24721214
- SNZ2: null, systematic mutation set PMID:24721214
- SOK1: null, systematic mutation set PMID:24721214
- SPE4: null, systematic mutation set PMID:24721214
- SPT4: null, systematic mutation set PMID:24721214
- SSE2: null, systematic mutation set PMID:24721214
- SSK1 (mitogen-activated protein kinase kinase kinase SSK1): null, systematic mutation set PMID:24721214
- SSK2: null, systematic mutation set PMID:24721214
- SSP120: null, systematic mutation set PMID:24721214
- STF1: null, systematic mutation set PMID:24721214
- SUR2: null, systematic mutation set PMID:24721214
- SVF1: null, systematic mutation set PMID:24721214
- SWC5: null, systematic mutation set PMID:24721214
- SWR1: null, systematic mutation set PMID:24721214
- TDA7: null, systematic mutation set PMID:24721214
- TGL3: null, systematic mutation set PMID:24721214
- THI6: null, systematic mutation set PMID:24721214
- TMA17: null, systematic mutation set PMID:24721214
- TMN2: null, systematic mutation set PMID:24721214
- TPC1 (thiamine transporter TPC1): null, systematic mutation set PMID:24721214
- TRM1 (tRNA (guanine26-N2)-dimethyltransferase): null, systematic mutation set PMID:24721214
- TRS33: null, systematic mutation set PMID:24721214
- TRX2: null, systematic mutation set PMID:24721214
- UBP13: null, systematic mutation set PMID:24721214
- UBP3: null, systematic mutation set PMID:24721214
- UBX2: null, systematic mutation set PMID:24721214
- URA8: null, systematic mutation set PMID:24721214
- UTR1: null, systematic mutation set PMID:24721214
- VAM7: null, systematic mutation set PMID:24721214
- VBA4 (Vba4p): null, systematic mutation set PMID:24721214
- VIR1: null, systematic mutation set PMID:24721214
- VMA11: null, systematic mutation set PMID:24721214
- VMA2: null, systematic mutation set PMID:24721214
- VPH1: null, systematic mutation set PMID:24721214
- VPH2: null, systematic mutation set PMID:24721214
- VPS71: null, systematic mutation set PMID:24721214
- VTC1: null, systematic mutation set PMID:24721214
- YAL066W: null, systematic mutation set PMID:24721214
- YAP5: null, systematic mutation set PMID:24721214
- YBL028C: null, systematic mutation set PMID:24721214
- YBL044W: null, systematic mutation set PMID:24721214
- YBL062W: null, systematic mutation set PMID:24721214
- YBR134W: null, systematic mutation set PMID:24721214
- YCK1 (serine/threonine protein kinase YCK1): null, systematic mutation set PMID:24721214
- YCR025C: null, systematic mutation set PMID:24721214
- YCR050C: null, systematic mutation set PMID:24721214
- YCR102W-A: null, systematic mutation set PMID:24721214
- YDL068W: null, systematic mutation set PMID:24721214
- YDR094W: null, systematic mutation set PMID:24721214
- YDR220C: null, systematic mutation set PMID:24721214
- YDR246W-A: null, systematic mutation set PMID:24721214
- YDR262W: null, systematic mutation set PMID:24721214
- YDR290W: null, systematic mutation set PMID:24721214
- YEL023C: null, systematic mutation set PMID:24721214
- YER084W: null, systematic mutation set PMID:24721214
- YER181C: null, systematic mutation set PMID:24721214
- YGL041C: null, systematic mutation set PMID:24721214
- YGL041C-B: null, systematic mutation set PMID:24721214
- YHL042W: null, systematic mutation set PMID:24721214
- YHR007C-A: null, systematic mutation set PMID:24721214
- YIL058W: null, systematic mutation set PMID:24721214
- YIL059C: null, systematic mutation set PMID:24721214
- YIL067C: null, systematic mutation set PMID:24721214
- YIL089W: null, systematic mutation set PMID:24721214
- YIP3 (Yip3p): null, systematic mutation set PMID:24721214
- YJL007C: null, systematic mutation set PMID:24721214
- YJL064W: null, systematic mutation set PMID:24721214
- YJL120W: null, systematic mutation set PMID:24721214
- YJL136W-A: null, systematic mutation set PMID:24721214
- YJR128W (uncharacterized protein): null, systematic mutation set PMID:24721214
- YJR151W-A: null, systematic mutation set PMID:24721214
- YKL102C: null, systematic mutation set PMID:24721214
- YLR012C: null, systematic mutation set PMID:24721214
- YLR124W: null, systematic mutation set PMID:24721214
- YLR282C: null, systematic mutation set PMID:24721214
- YML009W-B: null, systematic mutation set PMID:24721214
- YML054C-A: null, systematic mutation set PMID:24721214
- YML090W: null, systematic mutation set PMID:24721214
- YMR031W-A: null, systematic mutation set PMID:24721214
- YMR158W-B: null, systematic mutation set PMID:24721214
- YMR173W-A: null, systematic mutation set PMID:24721214
- YMR262W: null, systematic mutation set PMID:24721214
- YMR306C-A: null, systematic mutation set PMID:24721214
- YMR320W (uncharacterized protein): null, systematic mutation set PMID:24721214
- YNL028W: null, systematic mutation set PMID:24721214
- YNL046W (uncharacterized protein): null, systematic mutation set PMID:24721214
- YNL089C: null, systematic mutation set PMID:24721214
- YNL235C: null, systematic mutation set PMID:24721214
- YOL036W: null, systematic mutation set PMID:24721214
- YOR170W: null, systematic mutation set PMID:24721214
- YOR318C: null, systematic mutation set PMID:24721214
- YOR343C: null, systematic mutation set PMID:24721214
- YPL182C: null, systematic mutation set PMID:24721214
- YPR050C: null, systematic mutation set PMID:24721214
- YPR078C: null, systematic mutation set PMID:24721214
- YPR092W: null, systematic mutation set PMID:24721214
- YPR127W: null, systematic mutation set PMID:24721214
- YPT6: null, systematic mutation set PMID:24721214
- YSP3: null, systematic mutation set PMID:24721214
- ZRG8: null, systematic mutation set PMID:24721214

Parent terms: is a utilization of nitrogen source: decreased rate
